# Conductive hearing loss

Organism: Homo sapiens
Source: Enrichr library PheWeb 2019
Set type: genes mapped to variants associated with a trait
Resource: http://pheweb.sph.umich.edu/

Genes (24):
KHDRBS3, TRIM5, COLGALT2, ARHGEF37, ADGB, SEMA7A, CNTN5, IQGAP1, CFAP20DC, GSX1, CDON, DPP10, ARL4C, CDC16, CPM, LINC01644, ARL6IP6, ZBTB20, HNMT, ATP8A1, OLFM4, CRTC3, COBL, ADAMTS9
